Organism: Homo sapiens
Source: Harmonizome dataset ChEA Transcription Factor Targets
Set type: transcription factor
Association: target gene-transcription factor associations from low-throughput or high-throughput transcription factor functional studies
Measurement: association by data aggregation

Genes (793):
SPCS3, KLF7, MRPS21, BCL7B, PLIN3, OSTC, PPP1R15B, MAP3K12, PRKCI, MYBL1, PYM1, IGF2BP3, ACOX1, B4GALT3, RFESD, C2orf76, OGG1, CCDC90B, RNF4, DHPS, ATP5MC2, C4orf33, KLHL28, ARHGAP11A, FERRY3,
MBD3, KRCC1, AKIRIN2, ZNF689, TSPAN31, CTSL, DUS2, CNPY2, ABHD1, TDRD3, FEM1C, TM9SF2, CSPP1, USP1, RUBCN, SGK1, H3C10, BLCAP, GJB3, UBALD2, ATF2, AXIN1, TMED10, VAMP4, DDX24,
ZNF205, PSMA6, ACP1, NAA15, PHC1, FEM1B, HNRNPL, POLR3K, MRPL50, CENPC, PSPC1, PNRC1, PARK7, ASPH, BORCS7, CCDC97, PAN2, MBTPS1, BRWD1, TIAL1, ANAPC13, TGIF1, TMEM106A, TFPT, GPRASP1,
CNTF, ATP5MG, PRRG2, PPP1CA, RPUSD4, LSG1, SLC3A2, EMP3, RIOK2, MARS2, UBE2V1, RPLP1, RPL37, INTS10, RAP2A, ATP6V0A1, ST6GALNAC2, EMSY, RPL7, CFL1, THAP7, SLC7A7, CCT8, PUS10, CBX5,
STOML1, PHAF1, TRMT10A, VDAC3, MRPL36, XAB2, VKORC1L1, GTF2A1, RPL27A, RIF1, SMNDC1, AKAP3, CDK12, FBXO9, ALG3, GCDH, NCAPH2, ARL5A, RPL34, HNRNPUL1, NHP2, RUMY1, TMEM126B, SFXN4, ZC2HC1A,
BNIP3L, MIF4GD, CILK1, RAD51AP1, AJUBA, PPP2R1A, SEC23A, RPL10, SH3BP4, CCNC, MBD3L1, HDHD2, RPL19, HINT1, NDEL1, CNOT4, STARD4, TFG, FKBP2, HMGN5, KPNA4, HES1, ZSCAN10, CDK19, ARHGEF18,
CACNB1, INTS3, TRA2B, KDM6B, CCNB1, SLC10A3, NDUFB3, DMTF1, ETFB, MON2, PPP1R12B, SH3BP5L, NDUFA5, GART, PSEN1, ARID3B, TOE1, RAD51, UCHL1, TTC23, TOMM7, DUSP19, ZNRF2, SART3, PTPN21,
HSD17B12, NIF3L1, RPS26, GCSH, NASP, RPS17, SLC2A3, YTHDF2, TRIM28, TRIM24, EIF3J, RAD21, ARL14EP, LTBP4, NFATC3, SEPHS1, TCEAL8, CDK5, PRR14, SEC24C, EIF4G2, ATP5MC1, MAGT1, ZBTB14, RSRC2,
NSMCE3, VBP1, PSMC5, SMUG1, GOSR2, MAP4K4, ZBTB45, UBE2S, H2BC27P, MCAT, H4C9, LSM12, NFATC4, ITM2B, MTF2, RPE, WDR53, H3C3, MRPL27, TBCE, NECTIN4, MYNN, EEF1AKMT1, RAB4B, OSCP1,
C12orf57, FANCB, EI24, FBXL12, NSUN6, TMED9, TKFC, ERCC6L, DDIAS, PUS3, AKTIP, TMEM160, IFT46, GRHPR, TRIM37, ZBED3, OPN3, TIMELESS, NOP10, RPS27A, ALKBH6, RALGPS2, RPS3, GLG1, IMMP1L,
SPAG7, CREBRF, WASF2, HMGCR, CSTF3, APPL1, POLDIP3, FMC1, PSME4, TIMM8B, H3C2, CREB3L2, IRF9, CEP63, H1-2, R3HDM1, CZIB, POU2F1, MTMR3, EIF3K, COQ3, GM2A, NEK7, SRRT, DNAJC1,
HARBI1, FAM8A1, TIMM23, CCDC60, PRDX1, SKP2, POT1, FLAD1, SLC25A25, NEMF, TRAPPC3, IRF2BP1, SLX4IP, EIF1AX, PIF1, SNX11, VAMP1, PHB1, MTG2, RANGRF, CYFIP1, FTSJ3, ERCC3, PPP1R21, BIRC2,
DUSP6, KLHDC9, ZWILCH, ESYT1, DDB1, LCK, VPS26C, LRRC28, YARS2, GEN1, CDC25C, ZC3H13, FGD1, RNPC3, CCDC47, RPL4, DNAAF10, ARMCX1, TXNDC12, NGDN, CD2BP2, UTF1, AAAS, SCD5, H2BC4,
SRGAP2, PIGM, INCENP, KNTC1, PTBP1, LUZP1, SNRNP35, RPA2, SERPINI1, DDX59, IFT80, PRPF3, HOMER1, NAP1L4, BPNT1, POLR2K, XPNPEP1, GIT2, PPIL3, SLC38A10, MPHOSPH8, GABPB2, TJAP1, STARD3NL, GNB2,
MGRN1, CDCA8, ZNF219, NDUFB8, PABPC1, TESK2, GSTA4, ISCU, CCDC186, AKAP1, TLE1, MMUT, SNRPD3, PRELID3B, ARL4A, USP5, GCNT2, KLF1, NDUFV3, LRRC27, TPK1, GZF1, APBB3, ATAD5, RPL3,
CLPTM1, GNA12, BCDIN3D, CCDC127, TNRC6B, SLC44A1, CAPNS1, PRPF31, NDUFC1, STK40, METAP1, IFITM2, TARBP2, PNO1, MYBL2, APH1A, WBP11, MAP7D1, GTF3C6, CSNK1A1, NDUFA12, CDC26, CCDC32, MMACHC, MARF1,
KIF20A, G6PC3, FDFT1, GLMP, SLC12A6, WDR4, TNKS, LRPAP1, TECR, ING1, CDS2, ANKLE2, SLC67A2, ZNF274, MAP2K5, RBM3, PRP4K, RPL21, MED18, BRD8, STIP1, UBE2B, PSMA1, CNPPD1, NOSIP,
SUGT1, NDUFS8, ATP6V1A, CYP20A1, RPL23, RFX1, GLYCTK, TRNT1, WDR13, PCGF2, MRPL52, GORAB, COQ7, KPNA3, ZNF394, SUV39H2, RPL31, TSEN34, COX5A, TMEM242, ARCN1, UBE2D2, ZBTB24, SLC25A40, C11orf58,
ALG8, TAF6, DGKA, SNAP23, TTC27, PML, PHF12, BFAR, SYNGR1, PUM3, ALG11, COA7, NUP85, EIF2AK3, OTUD7B, HSPA4, PAIP2B, UQCRH, NDUFS6, PRRC2A, DIDO1, GCFC2, XRCC5, NUPR1, ZDHHC12,
TSPO, SNRPD2, WDR55, VASP, ZNF239, PHF20, CR1L, CDC37L1, MAP4K1, ZDHHC5, OGT, HIF1AN, LATS2, TMED1, POGZ, PEX3, MRPL24, ERGIC2, C1orf54, HIRIP3, TMEM45A, TMEM209, CEP120, CHMP7, CYB5A,
GPX7, HOOK1, MOB4, TMEM161B, NSUN4, ACTR3, COXFA4, MBNL2, MUTYH, ANKFY1, APOE, ZRANB2, DLD, VPS28, ARL5B, PSMB7, FUT2, TAF13, MSH6, DCTPP1, TMEM69, BTF3L4, AGPAT1, WDR1, SELENOH,
XPO4, RNF146, PPP1CB, ZFP64, RRS1, PDCD2, IMPA2, AZIN1, CKLF, FYTTD1, RNF5, ABCB8, MAVS, PPP1R10, CWC25, HSD17B7, H3C11, ZFP91, SFI1, CNOT6, ZNF672, BCAS3, ZSWIM3, MRPS18B, CRELD1,
PTCD3, HNRNPC, MRPL49, NAA50, TIMM9, HUWE1, TSC22D1, ZNF585A, STAT1, BCAR3, H3C6, MBOAT7, IDI1, CKAP2L, ZFAND2B, PEAK1, DDX42, ODAD1, MAGOHB, NPEPPS, RNASEH1, LAS1L, CCNG1, FAM13B, TRAPPC13,
MIF, OFD1, CBX7, PLEKHO2, SLC9B1, LSM4, KCMF1, RRAS2, DCAF11, GSPT1, WDR19, E2F3, TRMO, GTPBP10, ACBD5, LGTN, NF2, CLTA, STRIP1, HSD17B11, PAXX, EPHA7, RPS12, RNF181, VAMP3,
GLA, EP300, RMP64, SMYD1, CLPX, ACIN1, CDC123, SNX4, MSMO1, PPM1G, CBLL1, INSL6, FTSJ1, DNAJA2, KPNA2, TLE4, NOL10, ZKSCAN5, CETN3, SPTY2D1, ARL6, TXNIP, YIPF5, GPBP1L1, TBL1XR1,
ZNF676, PDIA4, ZWINT, CEP78, ZNF286A, DBT, GPR108, MSRB1, TMEM177, POLN, CDC14A, MED6, GCLM, TRAPPC1, OPA3, TMEM106B, MPST, RPS9, FANCA, CHEK2, GTF2F1, LDLR, IER2, EMC4, IARS2,
RPS7, ATP6V0D1, CDCA3, NUP54, UQCRFS1, ANK3, ESRP2, CBL, WIPF2, AP1G1, TYW1, BBS2, ERI1, GPR19, RAB6A, PRSS8, NDE1, ALG14, CENPA, ZNF408, CHMP3, TRAF7, SOX2, AHCYL2, PSMD5,
DPM2, DNAJC12, SCLT1, NXT1, POLE2, H4C1, AEN, YWHAG, KLHL20, RPL32, KIF5B, RPGRIP1, FHIP2A, DRG1, LIPT1, ECE2, RTTN, IPO13, TPP1, RBMX, RPUSD2, PCNA, NFATC2IP, SPP1, SLC25A39,
TCEAL9, FYRD1, NDC1, NUB1, TMEM33, TXNDC9, EMC7, FDPS, MED1, TBL2, TMSB4X, HSPA13, SNRPA, NOP58, FLNB, EIF4ENIF1, KMT5A, ZNF143, TUBB, CWF19L2, RRM2, USP53, ZBTB37, KLHDC10, H2BC13,
SREBF2, ZBTB41, TRIM13, MRPL1, AIRIM, TCF4, GOLPH3L, LRRC34, SUMO2, NIPA2, LIG3, PSMB3, SERBP1, TMEM183A, HEXIM1, HINT3, MUS81, DPF2, ETV1, QTRT2, PARN, PFDN1, EIF1, HNRNPA1, PPP2R5A,
COA4, HAX1, MYL4, MRPS33, UBE2T, RPAP1, HAP1, H3C8, TAF12, TRIM27, PTRH2, METTL14, PIH1D1, TBC1D10C, PRPF38B, ASXL2, EIF5B, ORC2, GADD45A, TOR1AIP2, CCDC77, FBXO46, TMEM135, RMND1, TAGAP,
RALY, ANAPC5, POP4, CUL4B, CDK16, CLK1, HMG20A, ZNF106, BUD31, ANAPC4, FAABTP, NDUFA9, USP16, UFC1, H2BP2, ANKRD13A, ASH2L, FNTB

Gene list: CHD1
chromodomain helicase DNA binding protein 1. The CHD family of proteins is characterized by the presence of chromo (chromatin organization modifier) domains and SNF2-related helicase/ATPase domains. CHD genes alter gene expression possibly by modification of chromatin structure thus altering access of the transcriptional apparatus to its chromosomal DNA template. [provided by RefSeq, Jul 2008] (NCBI Entrez Gene Database, 1105)
Link: http://www.ncbi.nlm.nih.gov/gene/1105
